Curated Gene Ontology annotations of one organism
Evidence codes: EXP inferred from experiment; IDA direct assay; ISS sequence or structural similarity

identical protein binding (molecular function, GO:0042802)
- OGAS (3-oxoglutarate synthase): enables, ISS

monooxygenase activity (molecular function, GO:0004497)
- CYP82M3 (Tropinone synthase): enables, ISS

ornithine decarboxylase activity (molecular function, GO:0004586)
- P50134 (Ornithine decarboxylase): enables, ISS

oxidoreductase activity, acting on the aldehyde or oxo group of donors, iron-sulfur protein as acceptor (molecular function, GO:0016625)
- OGAS: enables, IDA PMID:31492848

protein homodimerization activity (molecular function, GO:0042803)
- OGAS: enables, ISS

putrescine N-methyltransferase activity (molecular function, GO:0030750)
- PMT (Putrescine N-methyltransferase): enables, IDA PMID:17221359

tropine dehydrogenase activity (molecular function, GO:0050356)
- TR1 (Tropinone reductase 1): enables, EXP PMID:8415746

tropane alkaloid biosynthetic process (biological process, GO:0009710)
- OGAS: involved in, IDA PMID:31492848
- PMT: involved in, IDA PMID:17221359
- CYP82M3: involved in, ISS

Organism: Datura stramonium
